Organism: Homo sapiens
Source: miEAA, NPInter mature

microRNAs (42):
hsa-miR-10a-3p, hsa-miR-10b-3p, hsa-miR-1229-3p, hsa-miR-125a-3p, hsa-miR-125b-5p, hsa-miR-127-5p, hsa-miR-133b, hsa-miR-138-2-3p, hsa-miR-151a-3p, hsa-miR-181b-3p, hsa-miR-194-3p, hsa-miR-196b-3p, hsa-miR-204-3p, hsa-miR-216a-3p, hsa-miR-219a-5p, hsa-miR-221-3p, hsa-miR-224-5p, hsa-miR-26b-3p, hsa-miR-27b-3p, hsa-miR-3128, hsa-miR-3148, hsa-miR-3184-3p, hsa-miR-328-3p, hsa-miR-330-3p, hsa-miR-335-3p,
hsa-miR-338-3p, hsa-miR-370-3p, hsa-miR-375-3p, hsa-miR-376a-3p, hsa-miR-376b-3p, hsa-miR-423-5p, hsa-miR-425-5p, hsa-miR-4319, hsa-miR-4782-5p, hsa-miR-501-3p, hsa-miR-502-5p, hsa-miR-615-3p, hsa-miR-665, hsa-miR-668-3p, hsa-miR-6835-3p, hsa-miR-744-3p, hsa-miR-769-3p

microRNA set: RPL3
